Organism: Aspergillus nidulans FGSC A4
Source: Gene Ontology annotations
Aspect: biological process
Evidence codes: IBA biological aspect of ancestor; IEA electronic annotation

Genes annotated directly (4):
- ANIA_01326 (COPI-interacting protein CEX1): involved in, IBA
- ANIA_04862 (GTPase-activating protein RNA1): involved in, IEA
- dbp5 (ATP-dependent RNA helicase DBP5): involved in, IEA
- los1: involved in, IEA

GO term: tRNA export from nucleus
The directed movement of tRNA from the nucleus to the cytoplasm.
Identifier: GO:0006409
Synonyms: tRNA export from cell nucleus; tRNA export out of nucleus; tRNA transport from nucleus to cytoplasm; tRNA-nucleus export
Parent terms: is a RNA export from nucleus; is a tRNA transport
Child terms with annotated genes: tRNA re-export from nucleus (1)
